Cell type: Monocyte-derived cell, Brain
Species: Mus musculus
Database: CellMarker 2.0
Papers: A single-cell atlas of mouse brain macrophages reveals unique transcriptional identities shaped by ontogeny and tissue environment. Nature neuroscience 2019 (PMID 31061494)
Tissue: Brain
Condition: normal

Marker genes (2):
- H2-Aa (histocompatibility 2, class II antigen A, alpha): experiment (PMID 31061494)
- Ly6c2 (lymphocyte antigen 6 family memberC2): experiment (PMID 31061494)
